Organism: Caenorhabditis elegans
Source: Alliance of Genome Resources disease annotations
Evidence codes: IEA electronic annotation

Associated genes (1):
- let-756 (Protein let-756): implicated via orthology, IEA based on FGF9 (Hsa)

Disease: multiple synostoses syndrome 3
A multiple synostoses syndrome that is characterized by multiple joint fusions, usually commencing in the hands, conductive deafness, and characteristic facial features, including a broad, tubular-shaped nose and a thin upper vermilion and that has material basis in heterozygous mutation in the FGF9 gene on chromosome 13q12.
Identifier: DOID:0081319
Synonyms: FGF9-RELATED CONDITION; SYNS3
Parent terms: is a multiple synostoses syndrome
